Organism: Candidozyma auris
Source: Gene Ontology annotations
Aspect: molecular function
Evidence codes: IEA electronic annotation

Genes annotated directly: enables, IEA (18):
B9J08_000264, B9J08_003079, B9J08_002819, B9J08_001136, B9J08_001461, HSP60, B9J08_003771, B9J08_004992, B9J08_001910, B9J08_003364, B9J08_004338, B9J08_000276, B9J08_000483, B9J08_001271, HSP90, B9J08_000102, B9J08_002212, B9J08_004217

GO term: ATP-dependent protein folding chaperone
Binding to a protein or a protein-containing complex to assist the protein folding process, driven by ATP hydrolysis.
Identifier: GO:0140662
Parent terms: is a protein folding chaperone; is a ATP-dependent activity
